# abnormal carbon dioxide production

Organism: Mus musculus
Source: Mouse Genome Informatics, Mammalian Phenotype annotations of single-gene genotypes

deviation from the normal rate at which carbon dioxide leaves the blood and enters the alveolar gas

Genes whose perturbation gives this phenotype (3):
- Fto (FTO alpha-ketoglutarate dependent dioxygenase): Fto<tm1.3Pzg>/Fto<tm1.3Pzg> PMID:21103374; Fto<tm1.2Pzg>/Fto<tm1.2Pzg> PMID:21103374
- Lepr (leptin receptor): Lepr<db-Nokl>/Lepr<db-Nokl> PMID:34390703; Lepr<db>/Lepr<db> PMID:34390703; Lepr<db>/Lepr<db-Nokl> PMID:34390703
- Nos1 (nitric oxide synthase 1, neuronal): Nos1<tm1Plh>/Nos1<tm1Plh> PMID:9679181

Further genes annotated to more specific terms (50):
- Gnas (GNAS complex locus)
- Sirt3 (sirtuin 3)
- Agpat2 (1-acylglycerol-3-phosphate O-acyltransferase 2)
- Hba-a1 (hemoglobin alpha, adult chain 1)
- Alkal2 (ALK and LTK ligand 2)
- Chd7 (chromodomain helicase DNA binding protein 7)
- Adgra1 (adhesion G protein-coupled receptor A1)
- Cox7a2l (cytochrome c oxidase subunit 7A2 like)
- Pitrm1 (pitrilysin metallepetidase 1)
- Zfp217 (zinc finger protein 217)
- Adipoq (adiponectin, C1Q and collagen domain containing)
- Gcgr (glucagon receptor)
- Samd4 (sterile alpha motif domain containing 4)
- Mark4 (MAP/microtubule affinity regulating kinase 4)
- Ces1g (carboxylesterase 1G)
- Bscl2 (BSCL2 lipid droplet biogenesis associated, seipin)
- Immt (inner membrane protein, mitochondrial)
- Opn3 (opsin 3)
- Gm26330 (predicted gene, 26330)
- Akap9 (A kinase anchor protein 9)
- Ccny (cyclin Y)
- Nsun2 (NOL1/NOP2/Sun domain family member 2)
- Ceacam2 (CEA cell adhesion molecule 2)
- Nr2c2 (nuclear receptor subfamily 2, group C, member 2)
- Ncor2 (nuclear receptor co-repressor 2)
- Slurp1 (secreted Ly6/Plaur domain containing 1)
- Arv1 (ARV1 homolog, fatty acid homeostasis modulator)
- Hbb-b1 (hemoglobin, beta adult major chain)
- Cspg4 (chondroitin sulfate proteoglycan 4)
- Foxo1 (forkhead box O1)
- Oma1 (OMA1 zinc metallopeptidase)
- Ncoa3 (nuclear receptor coactivator 3)
- Neu2 (neuraminidase 2)
- Hif1an (hypoxia-inducible factor 1, alpha subunit inhibitor)
- Rad18 (RAD18 E3 ubiquitin protein ligase)
- Slc13a5 (solute carrier family 13 (sodium-dependent citrate transporter), member 5)
- Gpr50 (G-protein-coupled receptor 50)
- Ins2 (insulin II)
- Adck2 (aarF domain containing kinase 2)
- Gyg1 (glycogenin 1)
- Adam29 (a disintegrin and metallopeptidase domain 29)
- Clstn3 (calsyntenin 3)
- Timp3 (tissue inhibitor of metalloproteinase 3)
- Rps6kb1 (ribosomal protein S6 kinase B1)
- Serpina3c (serine (or cysteine) peptidase inhibitor, clade A, member 3C)
- C1qtnf2 (C1q and tumor necrosis factor related protein 2)
- Eprs1 (glutamyl-prolyl-tRNA synthetase 1)
- Akt1 (Akt serine/threonine kinase 1)
- Ppp1r3g (protein phosphatase 1, regulatory subunit 3G)
- Gpat3 (glycerol-3-phosphate acyltransferase 3)

Identifier: MP:0008962
Synonyms: abnormal carbon dioxide emission
Parent terms: is a abnormal gas homeostasis
Child terms with annotated genes: increased carbon dioxide production (36); decreased carbon dioxide production (19)
